GO term: positive regulation of interleukin-6 production
Organism: Homo sapiens
Source: Gene Ontology annotations
Aspect: biological process
Evidence codes: IBA biological aspect of ancestor; IDA direct assay; IEA electronic annotation; IGI genetic interaction; IMP mutant phenotype; ISS sequence or structural similarity; NAS non-traceable author statement; TAS traceable author statement
Any process that activates or increases the frequency, rate, or extent of interleukin-6 production.
Identifier: GO:0032755
Synonyms: positive regulation of IL-6 production; up regulation of interleukin-6 production; up-regulation of interleukin-6 production; upregulation of interleukin-6 production
Parent terms: is a positive regulation of cytokine production; is a regulation of interleukin-6 production
Regulates: positively regulates interleukin-6 production

Genes annotated directly (73):
- TLR6 (toll like receptor 6): involved in, ISS PMID:12077222
- TLR2 (toll like receptor 2): involved in, IDA PMID:19740627; IGI with RNAcentral:URS000006FDD4_9606 (occurs in synovial cell; occurs in layer of synovial tissue; occurs in knee joint) PMID:28078022
- ARHGEF2 (Rho/Rac guanine nucleotide exchange factor 2): involved in, IDA PMID:21887730
- SYK (spleen associated tyrosine kinase): involved in, IMP (occurs in dendritic cell) PMID:19358895
- LILRA5 (leukocyte immunoglobulin like receptor A5): involved in, IDA (occurs in monocyte) PMID:12393390; IDA (occurs in peripheral blood mononuclear cell) PMID:19009525
- AGER (advanced glycosylation end-product specific receptor): involved in, IEA; ISS (occurs in brain) PMID:22406537
- IL17D (interleukin 17D): involved in, IDA (part of endothelial cell) PMID:12097364
- RAB7B (RAB7B, member RAS oncogene family): involved in, IMP PMID:20953574
- F2RL1 (F2R like trypsin receptor 1): involved in, IDA PMID:11447194; IDA PMID:15155775
- IL17A (interleukin 17A): involved in, IDA PMID:21350122; IEA
- TYROBP (transmembrane immune signaling adaptor TYROBP): involved in, ISS (part of response to axon injury; occurs in microglial cell; part of microglial cell activation involved in immune response); IEA
- IL17RA (interleukin 17 receptor A): involved in, IMP PMID:21350122
- STAT3 (signal transducer and activator of transcription 3): acts upstream of, ISS (occurs in brain pericyte)
- IFNG (interferon gamma): involved in, IDA (occurs in M1 macrophage; part of positive regulation of inflammatory response) PMID:30634164
- RELA (RELA proto-oncogene, NF-kB subunit): acts upstream of, IDA PMID:27203220 | involved in, IMP PMID:25196641
- MAVS (mitochondrial antiviral signaling protein): involved in, IMP PMID:21957149; IEA
- NOS2 (nitric oxide synthase 2): involved in, IDA PMID:19688109
- TNF (tumor necrosis factor): acts upstream of or within, ISS (occurs in brain pericyte) | involved in, IDA (occurs in endothelial cell of umbilical vein) PMID:24299952
- LBP (lipopolysaccharide binding protein): involved in, IDA PMID:8409400
- IL17F (interleukin 17F): involved in, IDA PMID:21350122; IEA
- MIR92A1 (microRNA 92a-1): involved in, IDA (has input IL6; part of vascular endothelial cell response to fluid shear stress; part of cellular response to low-density lipoprotein particle stimulus; occurs in endothelial cell of umbilical vein) PMID:24255059
- BSG (basigin (Ok blood group)): involved in, IDA PMID:21620857
- TNFSF4 (TNF superfamily member 4): involved in, IDA PMID:20844189
- DHX35 (DEAH-box helicase 35): involved in, IMP PMID:39037956
- HYAL2 (hyaluronidase 2): involved in, IDA (occurs in monocyte) PMID:19443707
- SIGLEC16 (sialic acid binding Ig like lectin 16 (gene/pseudogene)): involved in, IDA PMID:28100677
- MIR144 (microRNA 144): involved in, IDA (occurs in macrophage derived foam cell) PMID:24733347
- C1QTNF4 (C1q and TNF related 4): involved in, IDA PMID:21658842
- IL6R (interleukin 6 receptor): involved in, IDA PMID:10510402
- DHX9 (DExH-box helicase 9): involved in, IMP PMID:20696886; IMP PMID:21957149
- POU2F2 (POU class 2 homeobox 2): involved in, ISS
- HMGB1 (high mobility group box 1): involved in, IDA PMID:12765338; IDA PMID:26961863; IEA
- TIRAP (TIR domain containing adaptor protein): involved in, IMP PMID:16301656
- TLR7 (toll like receptor 7): involved in, IBA
- RIGI (RNA sensor RIG-I): involved in, IMP PMID:21957149; IDA PMID:24409285
- CD74 (CD74 molecule): involved in, IMP (occurs in chondrocyte) PMID:24569872
- LILRA2 (leukocyte immunoglobulin like receptor A2): involved in, IDA (occurs in monocyte) PMID:12393390; IMP PMID:22479404
- INAVA (innate immunity activator): involved in, IMP PMID:28436939
- CARD9 (caspase recruitment domain family member 9): involved in, IMP PMID:25702837; IMP PMID:26679537; IMP PMID:26961233; IMP PMID:29080677; 1 more
- MAPK13 (mitogen-activated protein kinase 13): involved in, IMP PMID:19279008
- CLEC7A (C-type lectin domain containing 7A): involved in, IDA (occurs in dendritic cell) PMID:19358895; ISS (occurs in dendritic cell; part of cell activation; part of response to yeast); IEA
- IL1B (interleukin 1 beta): involved in, TAS PMID:16865359; IGI with RNAcentral:URS0000424278_9606 (occurs in astrocyte) PMID:29384235
- PYCARD (PYD and CARD domain containing): involved in, IMP PMID:16982856; ISS; IEA
- HSPD1 (heat shock protein family D (Hsp60) member 1): involved in, IDA PMID:16148103; IBA
- IFIH1 (interferon induced with helicase C domain 1): involved in, IMP PMID:21957149
- TLR1 (toll like receptor 1): involved in, IEA; ISS PMID:12077222
- IL33 (interleukin 33): acts upstream of, ISS (occurs in bone marrow macrophage) | acts upstream of or within, ISS (causally upstream of positive regulation of interleukin-6 production; occurs in bone marrow macrophage)
- APP (amyloid beta precursor protein): involved in, IGI with UniProtKB:Q62151 (occurs in brain) PMID:22406537
- TLR8 (toll like receptor 8): involved in, IBA
- TSLP (thymic stromal lymphopoietin): involved in, IMP PMID:17242164; IBA
- TGFB1 (transforming growth factor beta 1): acts upstream of, IMP PMID:25196641 | involved in, IMP (part of cellular response to low-density lipoprotein particle stimulus; occurs in endothelial cell of umbilical vein; part of positive regulation of inflammatory response) PMID:32141990
- XBP1 (X-box binding protein 1): involved in, ISS
- AIF1 (allograft inflammatory factor 1): involved in, IDA (occurs in peripheral blood mononuclear cell) PMID:24796669
- TLR9 (toll like receptor 9): involved in, IDA PMID:19740627; IDA PMID:24409285; IBA; IEA
- WNT5A (Wnt family member 5A): involved in, IMP PMID:18174455; IEA
- IL6 (interleukin 6): involved in, IDA PMID:10510402
- LILRB2 (leukocyte immunoglobulin like receptor B2): involved in, NAS PMID:18550825
- TWIST1 (twist family bHLH transcription factor 1): involved in, IMP PMID:20007935
- TLR4 (toll like receptor 4): involved in, IDA PMID:19740627; IMP (occurs in macrophage derived foam cell) PMID:21329689; IMP (occurs in monocyte) PMID:30321456; IEA
- IL16 (interleukin 16): involved in, IDA (occurs in macrophage; part of positive regulation of inflammatory response) PMID:30634164
- TLR3 (toll like receptor 3): involved in, IDA PMID:19740627; IEA
- CYBA (cytochrome b-245 alpha chain): involved in, IDA PMID:22423966
- MIR657 (microRNA 657): acts upstream of, IGI with IL37 (causally upstream of positive regulation of interleukin-6 production; occurs in monocyte) PMID:30362558; IGI with IL37 (occurs in monocyte) PMID:30362558
- IL1A (interleukin 1 alpha): acts upstream of, ISS (occurs in colon) PMID:31172560
- LEP (leptin): involved in, IDA PMID:19688109; IEA
- LPL (lipoprotein lipase): involved in, ISS (occurs in macrophage); IEA
- DEFB124 (defensin beta 124): involved in, IDA PMID:24955228
- NOD2 (nucleotide binding oligomerization domain containing 2): involved in, IDA PMID:16414084
- NLRP10 (NLR family pyrin domain containing 10): involved in, IMP PMID:22672233
- F2R (coagulation factor II thrombin receptor): involved in, IDA PMID:11447194
- LGALS9 (galectin 9): involved in, IMP (occurs in mast cell; causally upstream of positive regulation of ERK1 and ERK2 cascade; has input HAVCR2) PMID:24465902
- PLCG2 (phospholipase C gamma 2): involved in, ISS (occurs in macrophage; part of macrophage activation involved in immune response); ISS (occurs in dendritic cell; part of cell activation; part of cellular response to lectin); IEA
- BCL10 (BCL10 immune signaling adaptor): acts upstream of, NAS PMID:16647297

Genes annotated directly: involved in, IEA (10):
LAPTM5, IL1RAP, SELENOK, TRPV4, IL17RC, UCN, ARID5A, RIPK2, BTK, HMGB1P1

Genes annotated directly: involved in, ISS; IEA (8):
- AKIRIN2 (akirin 2)
- EREG (epiregulin)
- ISL1 (ISL LIM homeobox 1)
- MYD88 (MYD88 innate immune signal transduction adaptor)
- POU2AF1 (POU class 2 homeobox associating factor 1)
- SCIMP (SLP adaptor and CSK interacting membrane protein)
- SETD4 (SET domain containing 4)
- SPHK2 (sphingosine kinase 2)

Complexes and other annotated entities (2):
- Amyloid-beta protein 40/42 oligomeric complex: involved in, IGI with UniProtKB:Q99NH8 (occurs in microglial cell; has input IL6) PMID:29518356
- Amyloid-beta protein 42 oligomeric complex: involved in, IDA (occurs in microglial cell; part of microglial cell activation) PMID:28912710
